# negative regulation of rDNA heterochromatin formation

Organism: Canis lupus familiaris
Source: Gene Ontology annotations
Aspect: biological process
Evidence codes: IEA electronic annotation

Any process that decreases the rate, frequency, or extent of ribosomal DNA heterochromatin formation.

Genes annotated directly (1):
- PHF2 (PHD finger protein 2): involved in, IEA

Identifier: GO:0061188
Synonyms: negative regulation of ribosomal DNA heterochromatin assembly; negative regulation of ribosomal DNA heterochromatin formation
Parent terms: is a negative regulation of heterochromatin formation; is a regulation of rDNA heterochromatin formation
Regulates: negatively regulates rDNA heterochromatin formation
